Phenotype: increased monocyte cell number
Species: Mus musculus
Database: Mouse Genome Informatics, Mammalian Phenotype annotations of single-gene genotypes
Description: greater count of the large, phagocytic mononuclear leukocytes produced in the vertebrate bone marrow and released into the blood
Identifier: MP:0000220
Synonyms: increased monocyte count; increased monocyte number
Parent terms: is a increased leukocyte cell number; is a abnormal monocyte cell number
Child terms with annotated genes: increased Ly6C high monocyte number (11); increased Ly6C low monocyte number (8)

Genes whose perturbation gives this phenotype (214):
- Plce1: Plce1<em1(IMPC)Mbp>/Plce1<em1(IMPC)Mbp>
- Setx: Setx<tm1b(EUCOMM)Wtsi>/Setx<tm1b(EUCOMM)Wtsi>
- Cybb: Cybb<tm1Din>/Cybb<tm1Din> PMID:27096368
- Cd19 (CD19 antigen): Cd19<em2(IMPC)Ics>/Cd19<em2(IMPC)Ics>
- Mfap2: Mfap2<tm1a(KOMP)Wtsi>/Mfap2<tm1a(KOMP)Wtsi> PMID:27445989
- Cd22: Cd22<tm1b(EUCOMM)Wtsi>/Cd22<tm1b(EUCOMM)Wtsi>
- Stat1: Stat1<tm2b(EUCOMM)Wtsi>/Stat1<tm2b(EUCOMM)Wtsi>
- Zfp36: Zfp36<tm1Pjb>/Zfp36<tm1Pjb> PMID:24727475
- Mefv: Mefv<tm5.1(MEFV)Chae>/Mefv<tm5.1(MEFV)Chae> PMID:21600797
- Unc13d: Unc13d<Jinx>/Unc13d<Jinx> PMID:17420270
- Gpr68: Gpr68<tm1.1Yaxu>/Gpr68<tm1.1Yaxu> PMID:19479052
- Sh3tc1: Sh3tc1<tm1b(EUCOMM)Hmgu>/Sh3tc1<tm1b(EUCOMM)Hmgu>
- Iqcm: Iqcm<em1(IMPC)Tcp>/Iqcm<+>; Iqcm<em1(IMPC)Tcp>/Iqcm<em1(IMPC)Tcp>
- Clec4g: Clec4g<tm1.1Cfg>/Clec4g<tm1.1Cfg> PMID:23118208
- Gfi1: Gfi1<tm5.1(GFI1*)Tmo>/Gfi1<tm5.1(GFI1*)Tmo> PMID:22932805; Gfi1<tm1Tmo>/Gfi1<tm1Tmo> PMID:22932805
- Stim1: Stim1<tm3Ics>/Stim1<+> PMID:30576443
- Pkhd1l1: Pkhd1l1<em1(IMPC)H>/Pkhd1l1<em1(IMPC)H>
- Zswim1: Zswim1<tm1b(KOMP)Mbp>/Zswim1<tm1b(KOMP)Mbp>
- Ctsm: Ctsm<tm1(KOMP)Wtsi>/Ctsm<tm1(KOMP)Wtsi>
- Cd209a: Cd209a<tm1.1Cfg>/Cd209a<tm1.1Cfg> PMID:23118208
- Jak3: Jak3<tm1Ljb>/Jak3<tm1Ljb> PMID:10419884; Jak3<tm1Ljb>/Jak3<+> PMID:10419884
- Il2rg: Il2rg<tm1Sug>/Y PMID:8562967
- Tcim: Tcim<tm1Icle>/Tcim<tm1Icle> PMID:24937306
- Pi4ka: Pi4ka<tm1b(EUCOMM)Wtsi>/Pi4ka<+>
- Rubcn: Rubcn<em1Dgre>/Rubcn<em1Dgre> PMID:27096368
- Itgal: Itgal<tm1Bll>/Itgal<tm1Bll> PMID:10528208
- B3gnt6: B3gnt6<tm1Lx>/B3gnt6<tm1Lx> PMID:17517967
- Spns2: Spns2<tm1a(KOMP)Wtsi>/Spns2<tm1a(KOMP)Wtsi> PMID:24652767
- Ifng: Ifng<tm1Ts>/Ifng<tm1Ts> PMID:9531602
- Cabp1: Cabp1<tm1b(EUCOMM)Wtsi>/Cabp1<tm1b(EUCOMM)Wtsi>
- Sh2b3: Sh2b3<tm1Paw>/Sh2b3<tm1Paw> PMID:20458146
- Mmp11: Mmp11<tm1b(EUCOMM)Hmgu>/Mmp11<tm1b(EUCOMM)Hmgu>
- Id1: Id1<tm1Zhu>/Id1<tm1Zhu> PMID:19956687
- Trex1: Trex1<em1(IMPC)Ccpcz>/Trex1<em1(IMPC)Ccpcz>
- Pld4: Pld4<tm1.2Nemz>/Pld4<tm1.2Nemz> PMID:30111894; Pld4<em1(IMPC)Mbp>/Pld4<em1(IMPC)Mbp>
- Cxcl1: Cxcl1<em1(IMPC)Mbp>/Cxcl1<em1(IMPC)Mbp>
- Col17a1: Col17a1<tm1Tiin>/Col17a1<tm1Tiin> PMID:25310407
- Tnip1: Tnip1<tm1.1Pcoh>/Tnip1<tm1.1Pcoh> PMID:21606507; Tnip1<tm1b(EUCOMM)Hmgu>/Tnip1<tm1b(EUCOMM)Hmgu>
- Cacna2d1: Cacna2d1<em1(IMPC)Mbp>/Cacna2d1<em1(IMPC)Mbp>
- Rps9: Rps9<tm1.1Geno>/Rps9<tm1.1Geno> PMID:35235349
- Psma8: Psma8<em1(IMPC)Tcp>/Psma8<em1(IMPC)Tcp>
- Lef1 (lymphoid enhancer binding factor 1): Lef1<tm1.1(KOMP)Vlcg>/Lef1<+>
- Pik3ap1: Pik3ap1<tm1b(KOMP)Wtsi>/Pik3ap1<tm1b(KOMP)Wtsi>
- Fzd9: Fzd9<tm1Uta>/Fzd9<tm1Uta> PMID:15572594
- Rnf10: Rnf10<tm1b(KOMP)Wtsi>/Rnf10<tm1b(KOMP)Wtsi>
- Epas1: Epas1<tm1.1Fsl>/Epas1<tm1.1Fsl> PMID:23640890; Epas1<tm1.1Fsl>/Epas1<+> PMID:23640890
- Aire: Aire<tm1Pltn>/Aire<tm1Pltn> PMID:16709926; Aire<tm1.1(NCOM)Mfgc>/Aire<tm1.1(NCOM)Mfgc>
- Twsg1: Twsg1<tm1Nosa>/Twsg1<tm1Nosa> PMID:12665593
- Bcl6b: Bcl6b<tm2Dent>/Bcl6b<tm2Dent> PMID:17526724
- Cpxm1 (carboxypeptidase X, M14 family member 1): Cpxm1<em1(IMPC)Tcp>/Cpxm1<em1(IMPC)Tcp>
- Spag11a: Spag11a<em1(IMPC)Mbp>/Spag11a<em1(IMPC)Mbp>
- Plau (plasminogen activator, urokinase): Plau<tm1b(EUCOMM)Wtsi>/Plau<tm1b(EUCOMM)Wtsi>
- Itgb2: Itgb2<tm1Bay>/Itgb2<tm1Bay> PMID:8700894; Itgb2<tm2Bay>/Itgb2<tm2Bay> PMID:9653089; Itgb2<tm2Bay>/Itgb2<tm2Bay> PMID:10528208
- Sgpl1: Sgpl1<Gt(OST58278)Lex>/Sgpl1<Gt(OST58278)Lex> PMID:19119317
- Asah1: Asah1<tm1Medin>/Asah1<tm1Medin> PMID:23681708; Asah1<tm1.2Geno>/Asah1<tm1.2Geno> PMID:29908121
- Kcne1: Kcne1<tm1b(EUCOMM)Hmgu>/Kcne1<tm1b(EUCOMM)Hmgu>
- Morc3: Morc3<tm1b(EUCOMM)Hmgu>/Morc3<+>
- Mir122: Mir122<tm1.1Apts>/Mir122<tm1.1Apts> PMID:22820290
- Stau2: Stau2<em1(IMPC)Mbp>/Stau2<em1(IMPC)Mbp>
- Gsdmc (gasdermin C): Gsdmc<em1(IMPC)Tcp>/Gsdmc<em1(IMPC)Tcp>
- Bscl2: Bscl2<tm1b(EUCOMM)Hmgu>/Bscl2<tm1b(EUCOMM)Hmgu>
- App: App<tm1b(KOMP)Wtsi>/App<+>
- Il4ra: Il4ra<tm2Tch>/Il4ra<tm2Tch> PMID:19770271
- Nlrc3: Nlrc3<tm1Bhk>/Nlrc3<tm1Bhk> PMID:22863753
- Cxcr2: Cxcr2<tm1a(EUCOMM)Wtsi>/Cxcr2<tm1a(EUCOMM)Wtsi>
- Crabp1: Crabp1<tm1b(EUCOMM)Wtsi>/Crabp1<tm1b(EUCOMM)Wtsi>
- Slc28a3 (solute carrier family 28 (sodium-coupled nucleoside transporter), member 3): Slc28a3<em1(IMPC)H>/Slc28a3<em1(IMPC)H>
- Kcnk13 (potassium channel, subfamily K, member 13): Kcnk13<em1(IMPC)H>/Kcnk13<em1(IMPC)H>
- Ppp2r5c: Ppp2r5c<em1(IMPC)Mbp>/Ppp2r5c<em1(IMPC)Mbp>
- Abcb4: Abcb4<em1(IMPC)H>/Abcb4<em1(IMPC)H>
- Zbtb46: Zbtb46<tm1(HBEGF)Mnz>/Zbtb46<+> PMID:22615130
- Tet2: Tet2<Gt(AN0709)Wtsi>/Tet2<Gt(AN0709)Wtsi> PMID:21723201; Tet2<Gt(AN0709)Wtsi>/Tet2<+> PMID:21723201; Tet2<tm1.1Mjxu>/Tet2<tm1.1Mjxu> PMID:21803851; 1 more
- Gatad2b: Gatad2b<tm1b(EUCOMM)Hmgu>/Gatad2b<+>
- Fut4: Fut4<tm1Jbl>/Fut4<tm1Jbl> PMID:11485743
- Nfkbia: Nfkbia<tm1Stw>/Nfkbia<tm1Stw> PMID:8628301
- Tbk1: Tbk1<tm1.1Lex>/Tbk1<tm1.1Lex> PMID:20651301
- Tmem248: Tmem248<tm1.1(KOMP)Vlcg>/Tmem248<tm1.1(KOMP)Vlcg>
- Apbb1ip: Apbb1ip<em1(IMPC)Ccpcz>/Apbb1ip<em1(IMPC)Ccpcz>
- Hrg: Hrg<tm1Wja>/Hrg<tm1Wja> PMID:15869579
- Icam1: Icam1<tm1Bay>/Icam1<tm1Bay> PMID:9636189
- Zfpm1: Zfpm1<tm1.1Geab>/Zfpm1<tm1.1Geab> PMID:19927129
- Nsg1: Nsg1<tm1.1(KOMP)Vlcg>/Nsg1<tm1.1(KOMP)Vlcg>
- Fbxl19: Fbxl19<tm1b(EUCOMM)Wtsi>/Fbxl19<+>
- Gpr101: Gpr101<em7036Tac>/Y
- Pdgfc: Pdgfc<tm1b(EUCOMM)Hmgu>/Pdgfc<+>
- Kmt2a: Kmt2a<tm1(AFF1)Ksy>/Kmt2a<+> PMID:16551973
- Irgc: Irgc<em1(IMPC)Tcp>/Irgc<em1(IMPC)Tcp>
- Tmub1: Tmub1<tm1Lex>/Tmub1<tm1Lex>
- Bmp7: Bmp7<tm1a(EUCOMM)Hmgu>/Bmp7<+>
- Sh3bp2: Sh3bp2<tm1.1Ics>/Sh3bp2<tm1.1Ics> PMID:25705883
- Yipf6: Yipf6<em1(IMPC)Mbp>/Yipf6<em1(IMPC)Mbp>
- Clptm1: Clptm1<em1(IMPC)Tcp>/Clptm1<+>
- Srpk3: Srpk3<tm1b(KOMP)Wtsi>/Y
- Amotl2: Amotl2<em1(IMPC)Mbp>/Amotl2<em1(IMPC)Mbp>
- Prkdc: Prkdc<scid>/Prkdc<scid> PMID:8806787; Prkdc<em2(IMPC)Ics>/Prkdc<em2(IMPC)Ics>
- Cd74: Cd74<em1(IMPC)H>/Cd74<em1(IMPC)H>
- Eps8l2: Eps8l2<tm1b(EUCOMM)Wtsi>/Eps8l2<tm1b(EUCOMM)Wtsi>
- Rft1: Rft1<tm1b(KOMP)Wtsi>/Rft1<+>
- Skic8: Skic8<em1(IMPC)Tcp>/Skic8<+>
- Snrnp200: Snrnp200<tm1b(KOMP)Mbp>/Snrnp200<+>
- Ryk: Ryk<em1(IMPC)Mbp>/Ryk<+>
- Hycc1: Hycc1<em1(IMPC)Ccpcz>/Hycc1<em1(IMPC)Ccpcz>
- Epg5: Epg5<em1(IMPC)H>/Epg5<em1(IMPC)H>
- Esr2: Esr2<tm1Unc>/Esr2<tm1Unc> PMID:12740446
- Slc35c1: Slc35c1<tm1Cknr>/Slc35c1<tm1Cknr> PMID:17276979
- Rnase6: Rnase6<em1(IMPC)Tcp>/Rnase6<em1(IMPC)Tcp>
- Mmp9: Mmp9<tm1Tvu>/Mmp9<tm1Tvu> PMID:14764732
- Rnf169: Rnf169<tm1a(EUCOMM)Hmgu>/Rnf169<tm1a(EUCOMM)Hmgu>
- Gmds: Gmds<tm1a(KOMP)Wtsi>/Gmds<tm1a(KOMP)Wtsi>
- Wac: Wac<tm2b(EUCOMM)Wtsi>/Wac<+>
- Pik3cg: Pik3cg<tm1Pngr>/Pik3cg<tm1Pngr> PMID:10669416
- Lyn: Lyn<tm1b(EUCOMM)Hmgu>/Lyn<tm1b(EUCOMM)Hmgu>
- Epx: Epx<tm1b(EUCOMM)Wtsi>/Epx<tm1b(EUCOMM)Wtsi>
- Usp22: Usp22<tm1b(KOMP)Wtsi>/Usp22<+>
- Agbl4: Agbl4<em1(IMPC)Mbp>/Agbl4<em1(IMPC)Mbp>
- Cstb: Cstb<tm1b(EUCOMM)Wtsi>/Cstb<tm1b(EUCOMM)Wtsi>
- Trappc9: Trappc9<tm1a(EUCOMM)Wtsi>/Trappc9<tm1a(EUCOMM)Wtsi>
- Tspan33: Tspan33<tm1Stsa>/Tspan33<tm1Stsa> PMID:17158226
- Tusc2: Tusc2<tm1Avi>/Tusc2<tm1Avi> PMID:28351997
- Ahnak: Ahnak<tm1b(KOMP)Mbp>/Ahnak<+>
- Qpctl: Qpctl<tm1.1Gne>/Qpctl<tm1.1Gne> PMID:35314846
- Btrc: Btrc<tm1b(KOMP)Wtsi>/Btrc<tm1b(KOMP)Wtsi>
- Slc15a3: Slc15a3<tm1b(KOMP)Wtsi>/Slc15a3<tm1b(KOMP)Wtsi>
- Capza1: Capza1<em1(IMPC)Tcp>/Capza1<em1(IMPC)Tcp>
- Lcn2: Lcn2<tm1Mrgr>/Lcn2<tm1Mrgr> PMID:21507940
- Tent5a: Tent5a<em1(IMPC)Ccpcz>/Tent5a<em1(IMPC)Ccpcz>
- Bach2: Bach2<tm1a(EUCOMM)Wtsi>/Bach2<tm1a(EUCOMM)Wtsi>; Bach2<tm1b(EUCOMM)Wtsi>/Bach2<tm1b(EUCOMM)Wtsi>
- Spta1: Spta1<sph-ha>/Spta1<sph-ha> PMID:8355480
- Thbs1: Thbs1<tm1Hyn>/Thbs1<tm1Hyn> PMID:9486968
- Asxl1: Asxl1<tm1.1Mjxu>/Asxl1<tm1.1Mjxu> PMID:24255920; Asxl1<tm1.1Mjxu>/Asxl1<+> PMID:24255920
- Mpo: Mpo<tm1Lus>/Mpo<tm1Lus> PMID:11181641
- Smad3: Smad3<tm1Cxd>/Smad3<tm1Cxd> PMID:10064594
- Rnf149: Rnf149<em1Staa>/Rnf149<em1Staa> PMID:37031316
- Raf1: Raf1<tm1.1Bgn>/Raf1<+> PMID:21339642
- Mims2 (mitochondrial inner membrane scaffold 2): Fam210b<tm1b(KOMP)Mbp>/Fam210b<tm1b(KOMP)Mbp>
- Lepr: Lepr<tm1b(EUCOMM)Wtsi>/Lepr<tm1b(EUCOMM)Wtsi>
- Sh3yl1: Sh3yl1<em1(IMPC)Mbp>/Sh3yl1<em1(IMPC)Mbp>
- Ppp2r2b: Ppp2r2b<tm1b(KOMP)Wtsi>/Ppp2r2b<tm1b(KOMP)Wtsi>
- Katnal2: Katnal2<em1(IMPC)Tcp>/Katnal2<em1(IMPC)Tcp>
- Sell: Sell<tm1Tft>/Sell<tm1Tft> PMID:14614858
- Arhgef16 (Rho guanine nucleotide exchange factor 16): Arhgef16<em1(IMPC)Mbp>/Arhgef16<em1(IMPC)Mbp>
- Foxp3: Foxp3<tm1Tch>/Y PMID:16275384
- Hexb: Hexb<tm1b(EUCOMM)Hmgu>/Hexb<tm1b(EUCOMM)Hmgu>
- Nrxn1: Nrxn1<tm1b(KOMP)Wtsi>/Nrxn1<tm1b(KOMP)Wtsi>
- Bcl2l11: Bcl2l11<tm1.1Ast>/Bcl2l11<tm1.1Ast> PMID:10576740
- Abcg1: Abcg1<tm1Dgen>/Abcg1<tm1Dgen> PMID:18322240
- Cops7a: Cops7a<tm1b(KOMP)Mbp>/Cops7a<tm1b(KOMP)Mbp>
- Ociad1: Ociad1<tm1.1Msin>/Ociad1<tm1.1Msin> PMID:30952670
- Rnf216 (ring finger protein 216): Rnf216<tm1b(EUCOMM)Wtsi>/Rnf216<tm1b(EUCOMM)Wtsi>
- Brpf1: Brpf1<tm1a(EUCOMM)Wtsi>/Brpf1<+>
- Was: Was<tm1Sbs>/Was<tm1Sbs> PMID:19805221; Was<tm1Sbs>/Y PMID:19805221
- Zc3h12d (zinc finger CCCH type containing 12D): Zc3h12d<tm1b(EUCOMM)Hmgu>/Zc3h12d<tm1b(EUCOMM)Hmgu>
- Il18bp: Il18bp<tm1.1(KOMP)Vlcg>/Il18bp<tm1.1(KOMP)Vlcg> PMID:29295842
- Cdh10: Cdh10<tm2b(KOMP)Wtsi>/Cdh10<tm2b(KOMP)Wtsi>
- Tgfb1: Tgfb1<tm1(Tgfb3)Kul>/Tgfb1<tm1(Tgfb3)Kul> PMID:24056369
- Slc13a3 (solute carrier family 13 (sodium-dependent dicarboxylate transporter), member 3): Slc13a3<tm1b(KOMP)Wtsi>/Slc13a3<tm1b(KOMP)Wtsi>
- Arhgef1: Arhgef1<tm1a(EUCOMM)Wtsi>/Arhgef1<tm1a(EUCOMM)Wtsi>
- Gabarapl2: Gabarapl2<tm1b(EUCOMM)Hmgu>/Gabarapl2<+>
- Bbs5: Bbs5<tm1b(EUCOMM)Wtsi>/Bbs5<tm1b(EUCOMM)Wtsi>
- Ptpn6: Ptpn6<me>/Ptpn6<me> PMID:1184950
- Txnl1: Txnl1<em1(IMPC)Tcp>/Txnl1<em1(IMPC)Tcp>
- Sox21 (SRY (sex determining region Y)-box 21): Sox21<em1(IMPC)Mbp>/Sox21<em1(IMPC)Mbp>
- Ctsa: Ctsa<tm2b(EUCOMM)Hmgu>/Ctsa<tm2b(EUCOMM)Hmgu>
- Runx1: Runx1<tm4Spe>/Runx1<tm4Spe> PMID:17290219; Runx1<tm2.1Gss>/Runx1<tm2.1Gss> PMID:23823022
- Mpz: Mpz<tm1Msch>/Mpz<+> PMID:12616486
- Cxcr4 (C-X-C motif chemokine receptor 4): Cxcr4<em1(IMPC)Mbp>/Cxcr4<+>
- Dido1: Dido1<tm1Cmar>/Dido1<tm1Cmar> PMID:16127461; Dido1<tm1Cmar>/Dido1<+> PMID:16127461
- Lpin3: Lpin3<tm1b(KOMP)Wtsi>/Lpin3<tm1b(KOMP)Wtsi>
- Pole4: Pole4<tm1(KOMP)Vlcg>/Pole4<tm1(KOMP)Vlcg> PMID:29754823
- Pax5: Pax5<m1Btlr>/Pax5<m1Btlr>
- Dpp4: Dpp4<em1Rba>/Dpp4<em1Rba> PMID:31339932
- Ankrd46: Ankrd46<em1(IMPC)Mbp>/Ankrd46<em1(IMPC)Mbp>
- Gimap6 (GTPase, IMAP family member 6): Gimap6<tm1a(KOMP)Wtsi>/Gimap6<tm1a(KOMP)Wtsi>
- Herc1: Herc1<em3(IMPC)Wtsi>/Herc1<em3(IMPC)Wtsi>
- Ankfy1: Ankfy1<tm1b(KOMP)Mbp>/Ankfy1<+>
- Thop1 (thimet oligopeptidase 1): Thop1<Gt(CSG163)Byg>/Thop1<Gt(CSG163)Byg> PMID:31431000
- Cog6: Cog6<tm1a(EUCOMM)Wtsi>/Cog6<tm1a(EUCOMM)Wtsi>
- Slc6a6: Slc6a6<em1(IMPC)Mbp>/Slc6a6<em1(IMPC)Mbp>
- Flt3 (FMS-like tyrosine kinase 3): Flt3<tm1Dgg>/Flt3<tm1Dgg> PMID:17936561; Flt3<tm1Dgg>/Flt3<+> PMID:17936561
- Diaph1: Diaph1<tm1Asal>/Diaph1<tm1Asal> PMID:17699759
- Atp5mk: Atp5mk<tm1b(EUCOMM)Wtsi>/Atp5mk<tm1b(EUCOMM)Wtsi>
- Rnaseh2a: Rnaseh2a<em1(IMPC)Tcp>/Rnaseh2a<+>
- Fes: Fes<tm1Mcs>/Fes<tm1Mcs> PMID:11021537
- Kcng3: Kcng3<em1(IMPC)Mbp>/Kcng3<em1(IMPC)Mbp>
- Lbr: Lbr<em1(IMPC)Tcp>/Lbr<em1(IMPC)Tcp>
- Npm1: Npm1<tm1Hft>/Npm1<+> PMID:23226219
- Swsap1: Swsap1<em1(IMPC)Mbp>/Swsap1<em1(IMPC)Mbp>
- Bmal1 (basic helix-loop-helix ARNT like 1): Bmal1<tm1Bra>/Bmal1<tm1Bra> PMID:16847346
- Gnai2: Gnai2<tm1Lbi>/Gnai2<tm1Lbi> PMID:17360531
- Pdlim7: Pdlim7<Gt(OST445990)Lex>/Pdlim7<Gt(OST445990)Lex> PMID:24278323
- 1700016L21Rik: 1700016L21Rik<Tg(Itgax-HBEGF/EGFP)57Lan>/0 PMID:22367054
- Mtch2: Mtch2<tm1b(EUCOMM)Hmgu>/Mtch2<+>
- Itgb3: Itgb3<tm1Hyn>/Itgb3<tm1Hyn> PMID:17184791
- Nlrp3: Nlrp3<tm3.1Hhf>/Nlrp3<+> PMID:22558291
- Tmem256: Tmem256<tm1.1(KOMP)Vlcg>/Tmem256<tm1.1(KOMP)Vlcg>
- Wipf1: Wipf1<tm1Geha>/Wipf1<tm1Geha> PMID:17086554
- Septin2: Septin2<em1(IMPC)Tcp>/Septin2<+>
- Rxfp2: Rxfp2<tm1a(EUCOMM)Wtsi>/Rxfp2<tm1a(EUCOMM)Wtsi>
- Pik3c2a (phosphatidylinositol-4-phosphate 3-kinase catalytic subunit type 2 alpha): Pik3c2a<Gt(OST288105)Lex>/Pik3c2a<Gt(OST288105)Lex> PMID:20974805
- Arrdc4: Arrdc4<em1(IMPC)Tcp>/Arrdc4<em1(IMPC)Tcp>
- Scg5: Scg5<em1(IMPC)Mbp>/Scg5<em1(IMPC)Mbp>
- Dip2c: Dip2c<em1(IMPC)Tcp>/Dip2c<+>
- Clpp: Clpp<tm1a(EUCOMM)Wtsi>/Clpp<tm1a(EUCOMM)Wtsi>
- Dph6: Dph6<tm1a(KOMP)Wtsi>/Dph6<tm1a(KOMP)Wtsi>
- Setd5: Setd5<tm1a(EUCOMM)Wtsi>/Setd5<+>
- Jak2: Jak2<tm1.1Jlvl>/Jak2<tm1.1Jlvl> PMID:20472827
- Bloc1s4: Bloc1s4<em1(IMPC)Mbp>/Bloc1s4<em1(IMPC)Mbp>
- Inpp5d: Inpp5d<tm1.1Wgk>/Inpp5d<tm1.1Wgk> PMID:15585856; Inpp5d<tm1Rkh>/Inpp5d<tm1Rkh> PMID:9620849
- Fzd1: Fzd1<em1(IMPC)Mbp>/Fzd1<em1(IMPC)Mbp>
- Spink6: Spink6<em1(IMPC)Ccpcz>/Spink6<em1(IMPC)Ccpcz>
- Ciz1: Ciz1<Gt(IST13830B6)Tigm>/Ciz1<Gt(IST13830B6)Tigm> PMID:27163549
- Sun1: Sun1<tm1b(EUCOMM)Wtsi>/Sun1<tm1b(EUCOMM)Wtsi>
- Vcam1: Vcam1<tm1Dmil>/Vcam1<tm1Dmil> PMID:11375415
- Nexmif: Nexmif<em1(IMPC)Tcp>/Y

Further genes annotated to more specific terms (5):
- Adm2 (adrenomedullin 2)
- N4bp1 (NEDD4 binding protein 1)
- Ticam1 (TIR domain containing adaptor molecule 1)
- Tmem127 (transmembrane protein 127)
- Trim31 (tripartite motif-containing 31)
